RNA polymerase II CTD heptapeptide repeat phosphatase activity
Candida parapsilosis CDC317, Gene Ontology annotations

Catalysis of the reaction: RNA polymerase II large subunit CTD heptapeptide repeat--phospho-L-serine/threonine (consensus YSPTSPS) + H2O = RNA polymerase II large subunit + phosphate.

Identifier: GO:0008420
Synonyms: CTD phosphatase activity; RNA polymerase II carboxy-terminal domain phosphatase activity
Parent terms: is a protein serine/threonine phosphatase activity; is a RNA polymerase II CTD heptapeptide repeat modifying activity
Aspect: molecular function
Evidence codes: IEA electronic annotation

Genes annotated directly (1):
- CPAR2_807960 (protein serine/threonine phosphatase): enables, IEA
